Organism: Homo sapiens
Source: Harmonizome dataset GO Biological Process Annotations 2025
Set type: biological process
Association: gene-biological process associations from curated gene annotations
Measurement: association by literature curation

Genes (15):
- ACVRL1 (activin A receptor like type 1)
- APOD (apolipoprotein D)
- ARHGAP6 (Rho GTPase activating protein 6)
- CLASP2 (cytoplasmic linker associated protein 2)
- CORO1C (coronin 1C)
- DLC1 (DLC1 Rho GTPase activating protein)
- DMTN (dematin actin binding protein)
- DUSP22 (dual specificity phosphatase 22)
- FAM107A (family with sequence similarity 107 member A)
- ITGB1BP1 (integrin subunit beta 1 binding protein 1)
- PHLDB2 (pleckstrin homology like domain family B member 2)
- PTEN (phosphatase and tensin homolog)
- RCC2 (regulator of chromosome condensation 2)
- SRC (SRC proto-oncogene, non-receptor tyrosine kinase)
- THBS1 (thrombospondin 1)

Set: negative regulation of focal adhesion assembly
Any process that stops, prevents, or reduces the frequency, rate or extent of focal adhesion assembly, the establishment and maturation of focal adhesions. (Gene Ontology, GO_0051895)
Link: http://amigo.geneontology.org/amigo/term/GO:0051895
